Organism: Homo sapiens
Source: Enrichr library GWAS Catalog 2025
Set type: genes mapped to variants associated with a trait
Resource: https://www.ebi.ac.uk/gwas

Genes (90):
ABI3BP, ABO, ACOXL, ADAMTS19, ADAMTS8, AMOTL2, ANKRD55, ASB7, ATOH7, BCAS3, BMP4, CACNG1, CACNG4, CARD10, CHEK2, COL4A1, CPE, CREB5, CYP26A1, DCDC1, DCLK1, DDHD1, DGKB, DHRS3, DUSP1,
EFEMP1, ELP4, EXOC2, EYA1, FAM76B, FAT4, FLNB, FLRT2, FMNL2, GAS1, GMDS, GSX2, HIPK3, HORMAD2, HSF2, HSPA12A, IFT54, IGF1R, IRX1, ISL1, ITPR2, KIF6, KRR1, LOXL1, MAPRE1,
MSC, MYO16, NEBL, NT5C1B, PDGFRA, PDZD2, PELO, PKN2, PLEKHG3, PLPPR3, POLR1F, PPM1A, PPP1R36, PPP1R9B, PRAG1, PRDM16, PRMT5, RARB, RFLNA, RIC8B, RPE65, RREB1, SALL1, SH3GL2, SRSF3,
SSPN, TGFB2, THSD4, TLL1, TMCO1, TMEM135, TMTC2, TRIM71, TRIOBP, TUT7, VDAC1, WLS, ZNF664, ZNF678, ZSWIM6

Set: VERTICAL CUP-DISC RATIO (ADJUSTED FOR VERTICAL DISC DIAMETER)
